microRNA set: CTD-2622I13.3
Species: Homo sapiens
Database: miEAA, NPInter mature

microRNAs (14):
- hsa-miR-10a-3p
- hsa-miR-10b-3p
- hsa-miR-127-5p
- hsa-miR-129-2-3p
- hsa-miR-129-5p
- hsa-miR-136-3p
- hsa-miR-187-3p
- hsa-miR-22-3p
- hsa-miR-362-5p
- hsa-miR-491-3p
- hsa-miR-500b-5p
- hsa-miR-542-3p
- hsa-miR-744-3p
- hsa-miR-874-3p
